Hepatoma, Morris
Homo sapiens, Harmonizome dataset DisGeNET Gene-Disease Associations

Link: https://www.disgenet.org/browser/0/1/0/C0019207
Set type: disease
Association: gene-disease associations curated from genetic association studies
Measurement: genetic association by data aggregation from genome-wide association and other genetic association studies

Genes (75):
AFP, ALAS2, APOA4, APOC2, ATP7A, ATP7B, BAK1, BBC3, BCL2, BCL2L1, CA3, CCL20, CCND1, CCNDBP1, CD63, CDH1, CP, CTNNB1, CXCL9, CYP1A2, CYP2A7, CYP2C8, CYP2E1, CYP2F1, CYP3A5,
ENO2, EPHB2, F12, F3, FAS, FOXM1, GJB1, GLUL, GRP, GSTP1, HGF, HRAS, IKBKG, IL6, JAK2, KDR, KRAS, MAPK1, MAPK3, MET, MFGE8, MMP2, MPEG1, MYC, NR1I3,
NR2E1, OCM, PAX8, PML, PPAT, PRDX1, RB1, RGN, RRAS2, SLC31A1, SLC6A2, SOCS1, SOX4, SPP1, SQLE, STAT3, TEK, TGFA, TGFB1, TGFB2, TK1, TNF, TNFRSF10B, TP53, TSC22D1
